Organism: Homo sapiens
Source: Enrichr library huMAP
Set type: proteins that physically interact with the named protein or belong to its complex
Resource: http://proteincomplexes.org/

Genes (34):
RPS3, RPL3, RPLP2, RPL13, RPL36AL, RPS27, RPL39, PES1, RPS9, G3BP1, TUFM, RPS15A, RPL11, RPS25, RPL21, RPL30, RIOX2, RPS27A, EBNA1BP2, SND1, EIF5B, HNRNPU, RPS8, RPS20, RPS5,
HNRNPC, RPL37, RPS3A, RPF2, RPL14, RPL10, TSR1, RPL27A, FAU

Gene list: RPS4X
